# renal tubular transport disease

Organism: Caenorhabditis elegans
Source: Alliance of Genome Resources disease annotations
Evidence codes: IEA electronic annotation

Genetic defects in the selective or non-selective transport functions of the KIDNEY TUBULES.

Associated genes (3):
- clh-5 (Chloride channel protein): implicated via orthology, IEA based on Clcn5 (Rno)
- ech-5 (Enoyl-CoA hydratase, mitochondrial): implicated via orthology, IEA based on AUH (Hsa)
- oct-2 (Major facilitator superfamily (MFS) profile domain-containing protein): implicated via orthology, IEA based on SLC22A12 (Hsa)

Further genes annotated to more specific terms (83):
- abts-1 (Anion exchange protein)
- abts-2 (Bicarbonate transporter-like transmembrane domain-containing protein)
- abts-3 (Bicarbonate transporter-like transmembrane domain-containing protein)
- abts-4 (Anion exchange protein)
- amt-1 (Putative ammonium transporter 1)
- amt-2 (Putative ammonium transporter 2)
- amt-3 (Putative ammonium transporter 3)
- amt-4 (Ammonium transporter)
- asic-1 (Degenerin-like protein asic-1)
- asic-2 (Degenerin-like protein asic-2)
- atgp-1 (Aamy domain-containing protein;alpha-glucosidase)
- atgp-2 (Glycosyl hydrolase family 13 catalytic domain-containing protein)
- bcs-1 (Mitochondrial chaperone BCS1)
- cah-3 (Putative carbonic anhydrase 3)
- cah-5 (Putative carbonic anhydrase 5)
- cah-6 (Carbonic anhydrase)
- clh-3 (Chloride channel protein;Chloride channel protein clh-3)
- cnnm-1 (Metal transporter cnnm-1)
- cnnm-2 (Metal transporter cnnm-2)
- cnnm-3 (Metal transporter cnnm-3)
- cpr-1 (Gut-specific cysteine proteinase)
- cpr-2 (Peptidase C1A papain C-terminal domain-containing protein)
- cpr-3 (Cathepsin B-like cysteine proteinase 3)
- cpr-4 (Cathepsin B-like cysteine proteinase 4)
- cpr-5 (Cathepsin B-like cysteine proteinase 5)
- cpr-6 (Cathepsin B-like cysteine proteinase 6)
- cpr-8 (Peptidase C1A papain C-terminal domain-containing protein)
- cpr-9 (Peptidase C1A papain C-terminal domain-containing protein)
- ctns-1 (Cystinosin homolog)
- cul-3 (Cullin family profile domain-containing protein;Cullin neddylation domain-containing protein;Cullin-3)
- deg-1 (Degenerin deg-1)
- del-1 (Amiloride-sensitive sodium channel subunit alpha;Degenerin del-1)
- del-4 (Amiloride-sensitive sodium channel)
- ech-8 (Enoyl-CoA Hydratase)
- ech-9 (Enoyl-CoA Hydratase)
- F32H5.1 (Peptidase C1A papain C-terminal domain-containing protein)
- famk-1 (Extracellular serine/threonine protein kinase CeFam20)
- gck-3 (Germinal center kinase 3)
- glt-4 (Amino acid transporter;Putative sodium-dependent excitatory amino acid transporter glt-4)
- hecw-1 (E3 ubiquitin-protein ligase hecw-1)
- hrpf-2 (RRM domain-containing protein)
- irk-3 (IRK_C domain-containing protein;Inward rectifier potassium channel C-terminal domain-containing protein)
- kel-1 (BTB domain-containing protein)
- let-756 (Protein let-756)
- lrp-1 (Low-density lipoprotein receptor-related protein)
- mct-3 (Major facilitator superfamily (MFS) profile domain-containing protein)
- mct-4 (MFS domain-containing protein;Major facilitator superfamily (MFS) profile domain-containing protein)
- mct-5 (Major facilitator superfamily (MFS) profile domain-containing protein)
- mct-6 (Major facilitator superfamily (MFS) profile domain-containing protein)
- mec-10 (Degenerin mec-10)
- mec-4 (Degenerin mec-4)
- nep-2 (Neprilysin-2)
- nhr-35 (Nuclear hormone receptor family member nhr-35)
- nhr-49 (NR LBD domain-containing protein;Nuclear hormone receptor family member nhr-49)
- nhr-64 (Nuclear hormone receptor family member nhr-64)
- nhr-69 (Nuclear hormone receptor family member nhr-69)
- nkcc-1 (Solute carrier family 12 member 1;Solute carrier family 12 member 9)
- nrfl-1 (Na(+)/H(+) exchange regulatory cofactor-like protein nrfl-1)
- ntr-1 (G-protein coupled receptors family 1 profile domain-containing protein;Nematocin receptor 1)
- ntr-2 (Nematocin receptor 2)
- nuaf-6 (Phytoene synthase)
- ocrl-1 (Rho-GAP domain-containing protein)
- ragc-1 (Ras-related GTP-binding protein C)
- rme-2 (EGF-like domain-containing protein)
- skat-1 (putative amino acid transporter skat-1)
- slc-36.1 (Amino acid transporter transmembrane domain-containing protein)
- slc-36.2 (Amino acid transporter transmembrane domain-containing protein)
- slc-36.3 (Amino acid transporter transmembrane domain-containing protein)
- slc-36.4 (Amino acid transporter transmembrane domain-containing protein)
- slc-36.5 (Amino acid transporter transmembrane domain-containing protein)
- spe-5 (V-type proton ATPase subunit B 2)
- unc-105 (Degenerin-like protein unc-105)
- unc-32 (V-type proton ATPase 116 kDa subunit a 1)
- unc-8 (Degenerin unc-8)
- vha-12 (V-type proton ATPase subunit B 1)
- vha-5 (V-type proton ATPase 116 kDa subunit a 2)
- vha-6 (V-type proton ATPase 116 kDa subunit a 3)
- vha-7 (V-type proton ATPase 116 kDa subunit a 4)
- W07B8.4 (Peptidase C1A papain C-terminal domain-containing protein)
- wnk-1 (Serine/threonine-protein kinase WNK)
- wwp-1 (E3 ubiquitin-protein ligase wwp-1)
- Y92H12A.2 (E3 ubiquitin-protein ligase;HECT-type E3 ubiquitin transferase)
- ZK563.2 (Sodium-dependent phosphate transport protein 2B)

Identifier: DOID:447
Synonyms: inborn renal tubular transport disorder; Kidney Tubular Transport, Inborn Error; Kidney Tubular Transport, Inborn Errors; Renal Tubular Transport Errors; renal tubular transport, inborn error; renal tubular transport, inborn errors
Parent terms: is a kidney disease; is a inherited metabolic disorder
Child terms with annotated genes: Gitelman syndrome (4); Liddle syndrome (12); Dent disease (2); renal hypomagnesemia 4 (1); renal hypomagnesemia 6 (3); renal hypomagnesemia 7, with or without dilated cardiomyopathy (1); hypophosphatemic nephrolithiasis/osteoporosis 2 (1); Donnai-Barrow syndrome (1); X-linked nephrolithiasis type I (1); nephrogenic syndrome of inappropriate antidiuresis (2); iminoglycinuria (6); oculocerebrorenal syndrome (1); Fanconi syndrome (10); renal tubular acidosis (27); Bartter disease (3); pseudohypoaldosteronism (13); Renal Aminoacidurias (4); Familial Hypophosphatemia (5); renal glycosuria (5)
